myofilament
Canis lupus familiaris, Gene Ontology annotations

Any of the smallest contractile units of a myofibril (striated muscle fiber).

Identifier: GO:0036379
Synonyms: striated muscle filament
Parent terms: is a cellular anatomical structure; part of myofibril
Child terms with annotated genes: striated muscle myosin thick filament (2); striated muscle thin filament (14)
Aspect: cellular component
Evidence codes: IEA electronic annotation

Genes annotated directly (1):
- MYBPHL (myosin binding protein H like): located in, IEA

Further genes annotated to more specific terms (16):
- ACTA1 (actin alpha 1, skeletal muscle)
- LMOD1 (leiomodin 1)
- LMOD2 (leiomodin 2)
- LMOD3 (leiomodin 3)
- MYBPC3 (myosin binding protein C3)
- TMOD1 (tropomodulin 1)
- TMOD3 (tropomodulin 3)
- TMOD4 (tropomodulin 4)
- TNNC1 (troponin C1, slow skeletal and cardiac type)
- TNNI1 (troponin I1, slow skeletal type)
- TNNI2 (troponin I2, fast skeletal type)
- TNNI3 (troponin I3, cardiac type)
- TNNT1 (troponin T1, slow skeletal type)
- TNNT2 (troponin T2, cardiac type)
- TNNT3 (troponin T3, fast skeletal type)
- TRIM32 (tripartite motif containing 32)
